# MP_INCREASED_INFLAMMATORY_RESPONSE

Organism: Mus musculus
Source: MSigDB 2026.2.Mm, Mammalian Phenotype Ontology

greater than expected response to injury, infection, or insult

Members (1089):
1600014C10Rik, 1700016L21Rik, 5730403I07Rik, 9030622O22Rik, A4gnt, AA467197, Abca1, Abcb1a, Abcb4, Abcc4, Abcg1, Abcg2, Abl1, Abraxas2, Acan, Acbd5, Ace, Ace2, Acer1, Ackr1, Ackr2, Ackr3, Acox1, Acox2, Acvr1,
Adam17, Adam29, Adam8, Adamdec1, Adamts18, Adamts5, Adamtsl2, Adar, Adm, Adm2, Adora2b, Adtrp, Agpat2, Agr2, Agt, Ahr, Aif1, Aire, Ak7, Akap12, Akna, Akr1b8, Akr1c21, Aldh18a1, Aldob,
Alms1, Alox15, Alox5ap, Alox8, Als2, Amfr, Ampd3, Ank, Ank1, Ano5, Anxa1, Anxa11, Anxa7, Apcs, Apex1, Apoa4, Apoe, App, Aprt, Aqp12, Aqp3, Arhgap17, Arhgap25, Arhgdia, Arid5b,
Arih2, Arl3, Arrb2, Asah1, Ash1l, Atf2, Atf3, Atg16l1, Atp7a, Atp7b, Awat2, B2m, B3gnt6, B4galt1, Bag4, Bcas1, Bccip, Bcl2l11, Bcl6, Bcr, Bcs1l, Bgn, Bin3, Blmh, Bloc1s6,
Bmal1, Bmi1, Bmx, Bpi, Bpifa1, Brca1, Bsg, Btk, Btnl2, C1galt1, C1qa, C1qtnf3, C1qtnf4, C1qtnf6, C3, C3ar1, C4b, C5ar2, C9orf72, Cabin1, Cacna1c, Cacna2d2, Camk2g, Camp, Cap2,
Car2, Card11, Card14, Casp12, Casr, Cav1, Cbfa2t2, Cbs, Cby1, Ccl21a, Ccl28, Ccl3, Ccnt1, Ccpg1, Ccr1, Ccr2, Ccr5, Ccr7, Cd109, Cd151, Cd163, Cd1d1, Cd200, Cd209a, Cd209b,
Cd274, Cd276, Cd28, Cd2ap, Cd300lf, Cd36, Cd38, Cd4, Cd44, Cd59a, Cd69, Cd72, Cd96, Cdh17, Cdkn1a, Cebpa, Cebpb, Cebpe, Cel, Celsr1, Ces2a, Cfb, Cfh, Cfhr1, Cfp,
Cftr, Chchd10, Chd2, Chd7, Chrna3, Chsy1, Chuk, Ciita, Cish, Clca1, Clcnka, Clec10a, Clec12a, Clec2h, Clec4a2, Clec4d, Clec4g, Clec5a, Clec7a, Clpp, Clu, Cmklr1, Cmtm4, Col11a1, Col13a1,
Col17a1, Col1a1, Col3a1, Col4a1, Col4a3, Col4a4, Col4a5, Col9a1, Comp, Copa, Coro1a, Cox14, Cox4i2, Cpa1, Cpb2, Cpn1, Cr1l, Crim1, Crlf2, Crocc, Csf2, Csf2ra, Csf2rb, Csgalnact1, Cstb,
Ctla4, Ctnnb1, Ctrb1, Ctrc, Ctsb, Ctse, Ctsl, Ctss, Cuedc2, Cux1, Cuzd1, Cx3cr1, Cxcl10, Cxcr2, Cxcr3, Cyba, Cybb, Cyld, Cyp19a1, Cyp2c70, Cys1, Cysltr1, Cytl1, Dcn, Ddit3,
Defb3, Dgkz, Diaph1, Dkc1, Dmbt1, Dmd, Dnaaf5, Dnah5, Dnajc3, Dnase1, Dpcd, Dpp4, Dsc1, Dsg2, Dsg3, Dsg4, Dspp, Dst, Dtx1, Dusp1, Dusp10, Dusp11, Dusp2, Dusp22, Dysf,
E2f1, E2f2, E2f3, E2f4, Eaf2, Ebi3, Eda, Edil3, Efs, Egr1, Eif2ak2, Elac2, Elovl3, Elp1, Enpp1, Enpp3, Entpd5, Entpd8, Epcam, Epha1, Eps15, Epyc, Ereg, Ermp1, Ern2,
Errfi1, Esr1, Esr2, Exph5, Eya4, F11r, F2, F2rl1, Fads2, Fah, Faim, Fam13a, Fam210b, Fam3d, Fam76b, Fan1, Fas, Fasl, Fbn1, Fbxl4, Fbxo11, Fcer1a, Fcer2a, Fcgr1, Fcgr2b,
Fcgr3, Fcgr4, Fdxr, Fem1a, Fen1, Fermt1, Fes, Ffar2, Fgfr1, Fgfr2, Fgl1, Fgl2, Fgr, Fhip2b, Fign, Fkbp11, Flg, Flicr, Flvcr2, Fmod, Fndc4, Fos, Foxa2, Foxf1, Foxn1,
Foxo3, Foxp3, Fpr2, Fryl, Fto, Fxn, Fyn, Gad2, Gadd45a, Gadd45b, Galc, Galt, Gast, Gata5, Gatm, Gba1, Gcnt3, Gdnf, Gfi1, Gfus, Gimap5, Git2, Gja1, Gkn2, Glis2,
Glmp, Gnai2, Gnb1l, Gne, Gnptab, Golm1, Gpa33, Gpc3, Gpr101, Gpr108, Gpr132, Gpr15, Gpr34, Gpr35, Gprc5a, Gpsm3, Gpx1, Gpx7, Gpx8, Grem2, Grhpr, Grk6, Grn, Gsdma3, Gstk1,
Gstt2, Gstz1, Gt(ROSA)26Sor, Gucy1b1, H2-Ab1, H2-D1, Habp2, Havcr1, Hck, Hexb, Hgsnat, Hic1, Hivep2, Hmgcr, Hmox1, Hnf1b, Hnrnpd, Hoxa11os, Hoxa5, Hpgds, Hps1, Hr, Hsd17b13, Hspa12a, Hspb1,
Hspg2, Htr3a, Hyal1, Hydin, Icam1, Icos, Id3, Ido1, Idua, Ifih1, Ifit1, Ifnb1, Ifng, Ifngr1, Ifnk, Igfbp1, Ighg1, Ighm, Ikbke, Ikbkg, Ikzf1, Ikzf3, Il10, Il10ra, Il10rb,
Il12rb2, Il13, Il17a, Il17b, Il17ra, Il17re, Il18, Il19, Il1r1, Il1r2, Il1rl1, Il1rn, Il2, Il20rb, Il22, Il22ra2, Il23a, Il25, Il27, Il27ra, Il2ra, Il2rb, Il2rg, Il33, Il36rn,
Il4, Il4ra, Il6, Il6ra, Il6st, Inava, Inha, Inhbb, Inpp5d, Ins2, Insr, Irak3, Irf1, Irf2, Isl1, Itgb2, Itgb3, Itgb6, Itgb7, Jak1, Jak3, Jam3, Jund, Kcna1, Kcne2,
Kcne3, Kcnj8, Kif12, Kif1c, Kif27, Kit, Kitl, Kl, Klf15, Klf5, Klk6, Klrc1, Kmt2e, Kprp, Krt18, Krt2, Krt76, Ksr1, Lacc1, Lama2, Lamb2, Lamc2, Lancl1, Lao1, Large1,
Lat, Lat2, Lcn10, Ldlr, Lect2, Lep, Lepr, Lgals2, Lgals3, Lgals3bp, Lgals9, Lgr4, Lhcgr, Lif, Lig4, Lilrb4a, Limk2, Lipa, Lmna, Loricrin, Lpar2, Lpo, Lrba, Lrig2, Lrp3,
Lrp6, Lrrc25, Lrrk2, Lta, Ltb, Ltb4r1, Ltb4r2, Ltbp3, Ltbp4, Ltc4s, Lyn, Lypd8, Lyst, Lyz2, Maf, Magi2, Malat1, Man2a1, Map3k1, Map3k14, Marchf2, Marco, Mark2, Mat1a, Matn3,
Mavs, Mbd2, Mbtps1, Mc3r, Mc4r, Mdk, Mecom, Mefv, Men1, Mep1a, Mertk, Met, Metrnl, Mfge8, Mfsd2b, Mfsd8, Mgat2, Mgat5b, Milr1, Mir10b, Mir122, Mir139, Mir140, Mir146, Mir149,
Mir155, Mir216a, Mir216b, Mir217, Mir21a, Mir223, Mir497, Misp, Mitf, Mmd, Mme, Mmp10, Mmp14, Mmp2, Mmp3, Mmp7, Mmp9, Mmut, Mocos, Mpzl3, Msmp, Mst1, Mst1r, mt-Co1, Mta2,
Mtap, Mtss1, Mtus1, Muc13, Muc2, Muc5b, Mug1, Mus81, Mvk, Myd88, Myh4, Myh9, Myo1d, N4bp1, Naglu, Naxd, Nbeal2, Ncf1, Ncf2, Nckap1l, Ncoa3, Ncoa5, Ndfip1, Ndst2, Nedd4l,
Neil1, Neil2, Nek8, Nfat5, Nfe2l2, Nfil3, Nfkb1, Nfkb2, Nfkbia, Nfkbib, Nfkbid, Nfkbiz, Nid2, Ninj2, Nipbl, Nisch, Nlrc3, Nlrp12, Nlrp1a, Nlrp3, Nlrp6, Nlrx1, Nme5, Nod2, Nos2,
Nos3, Notch1, Notum, Npas3, Npc1, Nphp3, Nr1h3, Nr1h4, Nr4a1, Nr5a2, Nrip1, Nrtn, Ntan1, Nudt7, Oca2, Ocln, Olfm4, Orai1, Orm2, Osmr, Ostm1, Otc, Otud1, Pacsin3, Panx3,
Papss2, Parg, Pax6, Pax7, Pcsk1, Pdcd1, Pdcd1lg2, Pdss2, Pdx1, Pecam1, Pex1, Pex7, Pfdn1, Pglyrp1, Pglyrp2, Pglyrp3, Pglyrp4, Pgm3, Pgr, Pgrmc1, Phex, Phyh, Pias1, Pik3c2a, Pik3cd,
Pik3cg, Pilra, Pip, Pip4k2c, Pip5k1b, Pja2, Pkd1, Pkhd1, Pkn1, Pkp3, Pla1a, Pla2g2d, Pla2g3, Pla2g4a, Pla2g4e, Plaat3, Plat, Plau, Plaur, Plcg2, Plg, Plgrkt, Pls1, Polb, Polg,
Pon3, Postn, Pot1a, Ppara, Ppard, Pparg, Ppargc1a, Ppia, Ppm1a, Ppp1r13l, Ppt1, Prap1, Prdx3, Prelp, Prf1, Prg2, Prkag2, Prkcd, Prkdc, Prmt3, Prnp, Proc, Procr, Prox1, Prph2,
Prss3b, Prxl2a, Psap, Psip1, Psmb10, Pstpip2, Ptafr, Ptgdr, Ptgdr2, Ptger3, Ptger4, Ptges, Ptges2, Ptgs1, Ptgs2, Ptpn2, Ptpn22, Ptpn6, Ptprc, Ptprk, Ptprn, Ptx3, Pxdn, Pycard, Pygl,
Pzp, Rab26, Rab44, Rad23b, Rag1, Rag2, Rapgef3, Raph1, Rasa1, Rasgrp1, Rasgrp4, Rassf5, Rbpj, Rc3h1, Rcan1, Rel, Rela, Relb, Ren1, Retnlb, Rgs13, Rgs3, Rhbdd1, Rhbdd3, Rhbdf2,
Rigi, Ripk1, Rnase4, Rnf128, Rnf139, Rnf186, Rnf20, Rnf43, Ro60, Rock1, Rora, Rorc, Rpl22, Rpl38, Rragc, Rsph9, Runx1, Runx3, Sall4, Sart1, Sbsn, Scara5, Scarf1, Scd2, Scgn,
Scn3b, Scn9a, Scp2, Sctr, Sdc1, Sec16a, Sec23b, Sectm1a, Sele, Sell, Selp, Serpina3c, Serpina6, Serpinb1a, Serpinc1, Serpine1, Sftpa1, Sftpc, Sftpd, Sgca, Sgcb, Sgcg, Sgpl1, Sh3bp2, Sh3pxd2b,
Sharpin, Sidt2, Sigirr, Siglecf, Sik2, Sirt1, Sirt3, Sirt6, Sirt7, Slc12a1, Slc12a2, Slc19a3, Slc22a4, Slc24a3, Slc25a17, Slc26a1, Slc26a4, Slc2a4, Slc2a6, Slc2a9, Slc30a4, Slc33a1, Slc37a2, Slc39a5, Slc3a1,
Slc43a2, Slc44a4, Slc5a2, Slc7a9, Slc9a2, Slc9a4, Slc9a8, Slpi, Smad3, Smad9, Smcr8, Smpdl3b, Smtn, Snai2, Snx10, Socs1, Socs2, Socs3, Sod1, Sod3, Sox17, Sox2, Spag11a, Sparc, Spata2,
Spdef, Spef2, Spink7, Spns2, Spta1, Sptb, Sptbn4, Src, Srxn1, Ssbp2, Sstr4, St6gal1, St6galnac1, Stard7, Stat1, Stat3, Stat5b, Stat6, Stim1, Sting1, Stip1, Stk36, Sugct, Sumf1, Sycn,
Syk, Syne1, Syt7, Sytl1, Syvn1, Tacr1, Tank, Tarm1, Tax1bp1, Tbc1d23, Tbk1, Tbx1, Tbx21, Tbxa2r, Tcf7l2, Tdrd7, Ten1, Tet2, Tff3, Tg, Tgfa, Tgfb1, Tgif1, Thbd, Thbs1,
Tia1, Ticam1, Tigar, Timp1, Timp3, Tinf2, Tiparp, Tk1, Tktl1, Tlr2, Tlr3, Tlr4, Tlr5, Tlr7, Tlr8, Tlr9, Tmem106a, Tmem178, Tmem241, Tmem258, Tmem79, Tmprss2, Tnf, Tnfaip3, Tnfaip8,
Tnfaip8l1, Tnfaip8l2, Tnfrsf13b, Tnfrsf1a, Tnfrsf1b, Tnfrsf9, Tnfsf10, Tnfsf13, Tnfsf15, Tnip1, Tns1, Tns2, Tom1l2, Tomm5, Top3b, Tpsb2, Traf3ip2, Traf4, Trafd1, Trem2, Treml1, Trex1, Trim21, Trim58, Trim8,
Trp53, Trp53inp1, Trp63, Trp73, Trpm4, Trpm7, Trpv1, Trpv3, Trpv5, Tsc22d3, Tslp, Ttc39aos1, Ttc7, Ttll1, Ttn, Tubb4b, Tusc2, Tvp23b, Tyk2, Tyrobp, U90926, Uaca, Ube3b, Ulk4, Umod,
Unc93b1, Uox, Upk1a, Usp13, Usp18, Usp25, Usp38, Uvrag, Vdr, Vip, Vipr2, Vps13b, Vsir, Vwf, Was, Wdr1, Wdr41, Wdr83, Wfdc15a, Wfdc2, Wipf1, Wrn, Wt1, Wwtr1, Xcl1,
Xdh, Yap1, Yipf6, Yod1, Zap70, Zdhhc12, Zdhhc2, Zfp14, Zfp148, Zfp36, Zfp871, Zfp950, Zmynd10, Zranb1

Exact source: MP:0001846
